Organism: Homo sapiens
Source: Harmonizome dataset Reactome Pathways 2014
Set type: pathway

Genes (36):
B4GALT1 B4GALT2 B4GALT3 B4GALT4 B4GALT5 B4GALT6 FUT8 LMAN1 MAN1A1 MAN1A2 MAN1C1 MAN2A1 MAN2A2 MANEA MCFD2 MGAT1 MGAT2 MGAT3 MGAT4A MGAT4B MGAT4C MGAT5 PREB SAR1B SEC13
SEC23A SEC24A SEC24B SEC24C SEC24D SEC31A ST3GAL4 ST6GAL1 ST8SIA2 ST8SIA3 ST8SIA6

Gene list: Transport to the Golgi and subsequent modification
Link: http://www.reactome.org/PathwayBrowser/#/R-HSA-948021
